# STAT3 MCF10A HG19

Organism: Homo sapiens
Source: ChEA3, ENCODE ChIP-seq library
Content: genes bound by the factor in one ENCODE ChIP-seq experiment

Putative targets (3456):
AAAS, AADAT, AAGAB, AARS1, AARSD1, AASDH, AASDHPPT, AASS, ABCA11P, ABCA13, ABCA6, ABCB8, ABCB9, ABCC2, ABCD4, ABCE1, ABCF3, ABCG1, ABHD2, ABHD3, ABHD5, ABHD8, ABI3BP, ABRAXAS2, ACAD11,
ACAD8, ACAD9, ACBD3, ACBD5, ACBD6, ACD, ACIN1, ACO1, ACO2, ACOT1, ACP2, ACP6, ACRV1, ACTA2, ACTB, ACTBL2, ACTG1, ACTL8, ACTR2, ACTR3C, ACTR6, ACTRT3, ACVR2A, ADAM28, ADAM7,
ADAMTS6, ADAR, ADAT1, ADGRE5, ADGRF1, ADGRF4, ADH4, ADM2, ADPRS, ADSS2, AFF4, AFG2A, AFG2B, AFMID, AGA, AGAP2-AS1, AGBL5, AGFG1, AGGF1, AGL, AGPAT1, AGPAT4, AGPAT5, AGR2, AGTRAP,
AHCYL1, AHI1, AHI1-DT, AIMP2, AK1, AK8, AK9, AKAP1, AKAP17A, AKAP8, AKIRIN1, AKR1C6P, AKT1S1, AKT3, ALDH16A1, ALDH3A2, ALDH7A1, ALDOA, ALG10, ALG10B, ALG13, ALG14, ALG2, ALG3, ALG8,
ALG9, ALKBH3, ALKBH4, ALOX12P2, ALPK1, ALS2, AMD1, AMN1, AMOTL2, ANAPC10, ANAPC13, ANAPC16, ANAPC2, ANAPC7, ANGEL1, ANGEL2, ANGPT1, ANK2, ANKRA2, ANKRD1, ANKRD13C-DT, ANKRD22, ANKRD31, ANKRD46, ANKRD49,
ANKS1A, ANKS3, ANKZF1, ANO8, ANP32E, ANTXR2, ANXA1, ANXA4, AP1S2, AP2S1, AP4B1, AP4E1, AP4S1, AP5M1, AP5Z1, APBA3, APBB3, APEH, API5, APIP, APLP2, APOBEC1, APOBEC3A, APOBEC3B, APOBEC3C,
APOL1, APOL6, APOOL, APPL1, APRT, APTX, AQP9, AQR, ARB2A, ARF6, ARFGAP1, ARFIP2, ARFRP1, ARG2, ARGLU1, ARHGAP17, ARHGAP18, ARHGAP19, ARHGAP19-SLIT1, ARHGAP24, ARHGAP27, ARHGDIA, ARHGEF16, ARHGEF18, ARID4B,
ARL1, ARL13B, ARL14, ARL15, ARL16, ARL6, ARL6IP1, ARL8B, ARMCX5-GPRASP2, ARPC1A, ARPC4, ARPC4-TTLL3, ARPC5, ARRB2, ARSI, ARSJ, ARSK, ART1, ARV1, ASAH1, ASB8, ASF1A, ASH2L, ASNS, ASPSCR1,
ASRGL1, ASTE1, ATAD2B, ATE1, ATF5, ATF6, ATF7, ATF7IP2, ATG13, ATG16L1, ATG4A, ATG7, ATIC, ATL2, ATN1, ATP11C, ATP13A1, ATP5MC1, ATP5MC3, ATP5ME, ATP5MF, ATP5MF-PTCD1, ATP5MG, ATP5PD, ATP6V0D1,
ATP6V1B2, ATP6V1C1, ATP6V1G1, ATP6V1G2, ATPAF2, ATR, ATXN7L3B, AUP1, AURKAIP1, AVIL, AXIN2, AXL, AZI2, AZIN1, B2M, B9D2, BACH2, BAG4, BAHD1, BAK1, BAMBI, BARD1, BATF2, BATF3, BAZ2B,
BBS1, BBS10, BBS12, BBS7, BCAR1, BCAS2, BCAS3, BCDIN3D, BCKDHA, BCL10, BCL11A, BCL2A1, BCL2L1, BCL6, BCLAF1, BCS1L, BDH2, BDKRB1, BDNF-AS, BECN1, BET1, BFAR, BICDL3P, BICRA, BIN1,
BIN3, BIVM, BLM, BMS1P4, BNIP1, BNIP2, BOLA1, BORCS5, BPGM, BPNT1, BRCA1, BRF2, BRIX1, BRK1, BRMS1, BSCL2, BSDC1, BSG, BTBD1, BTBD8, BTC, BTF3, BTF3L4, BTG1, BTG3,
BTN2A2, BTN2A3P, BUD13, BUD31, C1D, C1QBP, C1RL, C2CD3, C2CD4A, C3, C3AR1, CA13, CABIN1, CACYBP, CAGE1, CALD1, CALHM5, CALM1, CALM2, CAMK2D, CAMKMT, CAMLG, CAMP, CAND1, CANT1,
CAP1, CAPN1, CAPN2, CAPNS1, CAPZA2, CARD16, CARD17P, CARD6, CARD8, CARF, CARS1, CASC3, CASP1, CASP10, CASP8, CAST, CASZ1, CATSPERD, CAV1, CAVIN2, CBLC, CBX3, CBX8, CCAR1, CCAR2,
CCBE1, CCDC117, CCDC121, CCDC126, CCDC138, CCDC14, CCDC149, CCDC15, CCDC150, CCDC159, CCDC163, CCDC167, CCDC191, CCDC24, CCDC28A, CCDC28B, CCDC39, CCDC51, CCDC7, CCDC77, CCDC85B, CCDC86, CCDC88A, CCDC90B, CCNC,
CCND3, CCNH, CCNJ, CCNK, CCNT1, CCP110, CCS, CCT4, CCT5, CCT6A2P, CCT7, CCT8, CD109, CD163, CD274, CD2BP2, CD3D, CD68, CD83, CD9, CDADC1, CDC123, CDC20, CDC25C, CDC26,
CDC37, CDC50A, CDC5L, CDC73, CDCA2, CDCA5, CDCA8, CDIPT, CDK10, CDK11A, CDK11B, CDK16, CDK2, CDK20, CDK4, CDK5RAP2, CDK7, CDKAL1, CDKN2AIP, CDKN2C, CDS2, CEACAM1, CEBPG, CEBPZ, CELF1,
CENPC, CENPL, CENPQ, CENPW, CEP120, CEP128, CEP152, CEP162, CEP164, CEP170, CEP20, CEP250, CEP290, CEP295, CEP350, CEP44, CEP57, CEP70, CEP78, CEP85L, CEP89, CERT1, CES4A, CFAP144P1, CFAP184,
CFAP36, CFAP58, CFAP70, CFH, CFHR3, CFI, CFL1, CFLAR-AS1, CGAS, CGGBP1, CGRRF1, CHAF1B, CHCHD4, CHCHD5, CHD2, CHD4, CHD6, CHD8, CHDH, CHI3L2, CHM, CHMP1B, CHMP2B, CHMP5, CHN1,
CHORDC1, CHRAC1, CHRNA6, CHTOP, CHUK, CHURC1, CHURC1-FNTB, CIAO1, CIAO2A, CIITA, CIMAP1C, CIRBP, CIRSR, CISH, CITED2, CITED4, CKLF, CKLF-CMTM1, CLCA2, CLDND1, CLEC16A, CLECL1, CLIC2, CLIC4, CLN3,
CLNS1A, CLP1, CLPP, CLTB, CLTC, CLTRN, CLU, CMPK2, CMTM6, CNBP, CNDP2, CNGB3, CNIH4, CNOT1, CNOT8, CNPY2, CNPY3, CNPY4, CNRIP1, CNST, CNTNAP1, COA3, COA4, COA5, COG2,
COG8, COIL, COL13A1, COL17A1, COL4A6, COMMD2, COMMD4, COMMD6, COMMD9, COMTD1, COPB2, COPE, COPS2, COPS3, COPS5, COPS7A, COPS8, COQ10B, COQ3, COQ4, COQ5, COQ7, COQ8B, COX10, COX16,
COX5A, COX5B, COX6B1, COX7A2, COX7A2L, COX8A, COXFA4, CPA4, CPD, CPEB3, CPEB4, CPNE1, CPPED1, CPSF1, CRADD, CRBN, CREBL2, CREBZF, CRELD1, CRISP3, CRK, CRLS1, CROT, CRTC2, CRYBG1,
CRYM, CRYZL1, CS, CSF1R, CSF2, CSGALNACT1, CSKMT, CSNK1G1, CSNK1G3, CSPP1, CSRNP2, CST3, CSTA, CSTF2, CSTF3, CTBS, CTDNEP1, CTNNB1, CTNNBL1, CTR9, CTSC, CTSO, CTTNBP2NL, CTU1, CTU2,
CUEDC1, CUEDC2, CUL2, CUL4A, CUL5, CUL7, CWC15, CWC25, CWF19L1, CXCL1, CXCL11, CXCL17, CXCL3, CXCL8, CXCR1, CYB561A3, CYB561D1, CYB5B, CYB5D1, CYB5D2, CYB5R4, CYB5R5, CYBRD1, CYFIP1, CYP27B1,
CYP4B1, CYP4F11, CYP4V2, CYP51A1, CYTH4, DAAM1, DARS2, DBF4, DBF4B, DBI, DBT, DCAF11, DCAF12, DCAF13, DCAF17, DCAF5, DCAF7, DCAF8, DCDC1, DCDC2B, DCK, DCLRE1B, DCLRE1C, DCP1A, DCP2,
DCTN1, DCTN3, DCTN5, DCTPP1, DCUN1D5, DDA1, DDB1, DDB2, DDIT3, DDO, DDOST, DDX18, DDX19A, DDX27, DDX39B, DDX47, DDX5, DDX50, DDX51, DDX55, DDX60, DEF6, DELE1, DEPDC4, DEPDC5,
DERA, DERL1, DESI2, DET1, DFFA, DGAT1, DGKH, DGUOK, DHRS1, DHRS13, DHX33, DHX34, DHX37, DHX38, DHX40, DHX8, DIAPH1, DICER1-AS1, DIDO1, DIMT1, DIRC1, DLD, DLGAP1-AS1, DMAC2, DMAP1,
DMTF1, DMWD, DNAAF10, DNAAF11, DNAAF19, DNAAF2, DNAH7, DNAI7, DNAJA1, DNAJB12, DNAJB2, DNAJB4, DNAJB9, DNAJC11, DNAJC2, DNAJC24, DNAJC27, DNAJC27-AS1, DNAJC9, DNASE2, DNM1L, DNTTIP2, DOCK4, DOP1A, DPAGT1,
DPH1, DPH2, DPH3, DPM3, DPY19L1, DQX1, DRAM2, DRAP1, DRC3, DRC9, DRG1, DRG2, DSP, DST, DSTYK, DUS3L, DUSP10, DUSP11, DVL2, DXO, DYM, DYNC1I2, DYNC2H1, DYNC2I1, DYNC2I2,
DYNC2LI1, DYNLRB1, DYNLT1, DYNLT2, DYNLT3, DYNLT4, DYRK3, DZIP1L, E2F3, E2F4, E2F8, EAF2, EAPP, ECD, ECE2, ECH1, ECI1, ECSIT, EDA2R, EDEM2, EDEM3, EDN2, EEF1A1, EEF1AKMT3, EEF1B2,
EEF1G, EEF2, EFCAB7, EFHC1, EFNA4, EFTUD2, EGLN1, EHD1, EHF, EHHADH, EI24, EID2, EIF1B, EIF1B-AS1, EIF2A, EIF2B1, EIF2B4, EIF2D, EIF2S2, EIF3D, EIF3E, EIF3G, EIF3H, EIF3I, EIF3K,
EIF3L, EIF4A1, EIF4A3, EIF4B, EIF4E2, EIF4EBP3, EIF4G1, EIF5A2, EIF6, EIPR1, ELF1, ELL2, ELL3, ELMOD3, ELOB, ELOVL6, ELP2, ELP3, ELP4, EMB, EMC2, EMC3, EMC4, EMC6, EMG1,
EMP1, ENDOG, ENO1-AS1, ENSA, ENTPD3-AS1, ENY2, EPG5, EPM2A, EPM2AIP1, EPN1, EPRS1, ERAL1, ERBB2, ERBIN, ERCC5, ERCC6L2-AS1, ERGIC1, ERGIC3, ERLIN2, ERO1A, ERV3-1, ESCO1, ESD, ESF1, ESR2,
ESRP2, ESYT3, ETFA, ETFDH, ETFRF1, ETV7, EVI2A, EWSAT1, EWSR1, EXD1, EXD2, EXD3, EXOC1, EXOC2, EXOC4, EXOC5, EXOC6B, EXOC7, EXOSC1, EXOSC4, EXOSC8, EXOSC9, EXPH5, EXT2, EYA1,
EYA3, EZR, F11R, F2RL1, F2RL2, F5, FAAH2, FABP5P3, FADD, FAF1, FAHD1, FAM110A, FAM114A1, FAM133B, FAM13A, FAM186A, FAM204A, FAM234B, FAM3C, FAM89A, FANCG, FANCI, FANCL, FANCM, FAP,
FARP1, FARP2, FARSA, FASN, FASTKD1, FASTKD2, FASTKD4, FASTKD5, FATE1, FAU, FBN2, FBXL12, FBXL17, FBXL19-AS1, FBXL9P, FBXO15, FBXO16, FBXO22, FBXO32, FBXO33, FBXO34, FBXO38, FBXO4, FBXO9, FBXW9,
FCHO2, FDCSP, FDPS, FERMT1, FHIT, FIG4, FIGN, FIGNL1, FIS1, FITM2, FIZ1, FKBP1A, FKBP1A-SDCBP2, FKBP3, FKBP9, FKBPL, FLAD1, FLI1, FLRT3, FLT3LG, FLYWCH2, FNBP4, FNTA, FNTB, FOS,
FOSB, FOSL1, FOXO1, FOXP1, FPR1, FRA10AC1, FRAT1, FRG1, FRMD6, FRMD8, FSBP, FSIP1, FTO, FUBP1, FUCA1, FUS, FUT2, FXN, FXYD5, FYRD1, G2E3, G3BP2, G6PC3, G6PD, GAA,
GABPA, GABPB1, GAD1, GADD45A, GADD45GIP1, GALE, GALK1, GALK2, GALNT15, GALNT4, GALT, GAN, GAR1, GATA6, GATAD1, GATB, GATC, GBA1, GBA1LP, GBE1, GBP1, GBP3, GCKR, GCLC, GCLM,
GCNT1, GCNT2, GCNT3, GCSAM, GDAP2, GEMIN5, GEMIN7, GEMIN8, GEMIN8P4, GFM1, GFM2, GGCT, GGN, GGPS1, GHDC, GIN1, GJA3, GJB3, GLB1, GLE1, GLIPR1, GLRX, GLYCTK, GM2A, GMFB,
GNA15, GNAL, GNB1L, GOLGA1, GOLGA4, GOLM1, GORASP2, GOSR1, GPALPP1, GPATCH11, GPATCH4, GPBP1, GPC6, GPKOW, GPN2, GPNMB, GPR183, GPR22, GPR39, GPR84, GPR87, GPX8, GRAMD1C, GRN, GRPEL2,
GRWD1, GSDME, GSPT1, GSS, GSTA4, GSTCD, GSTK1, GSTP1, GTF2A1, GTF2A2, GTF2B, GTF2E2, GTF2F2, GTF2H1, GTF2H3, GTF2I, GTF3A, GTF3C3, GTF3C5, GTPBP10, GTPBP3, GTPBP4, GTPBP8, GUK1, GUSB,
GUSBP11, GXYLT1, GZMB, GZMK, H1-1, H1-10, H1-10-AS1, H1-3, H1-4, H2AC1, H2AC12, H2AC13, H2AC16, H2AC17, H2AC25, H2AJ, H2AZ1, H2BC10, H2BC11, H2BC4, H2BC8, H2BC9, H3C4, H3C7, H4C13,
H4C2, H4C4, H4C5, HACL1, HAGH, HAPLN3, HARBI1, HAUS2, HAUS5, HAUS6, HAX1, HBEGF, HBS1L, HCAR2, HCAR3, HCCAT5, HCFC1, HDAC8, HDGF, HDHD2, HDLBP, HDX, HEATR1, HELB, HEMK2,
HEPHL1, HERC4, HERPUD2, HES1, HEXA, HEXB, HFE, HGS, HIBADH, HIBCH, HIF1AN, HIGD1A, HIGD2A, HINT1, HINT3, HIRIP3, HK1, HLA-E, HLTF, HM13, HMBS, HMG20A, HMGB2, HMGCL, HMGCS1,
HMGN3, HMGN5, HMGXB4, HMMR, HMOX1, HMOX2, HNRNPA0, HNRNPA1L2, HNRNPA3, HNRNPAB, HNRNPC, HNRNPF, HNRNPH3, HNRNPK, HNRNPLL, HNRNPR, HNRNPUL1, HOPX, HOTAIR, HOTAIRM1, HOXA4, HOXA5, HOXA9, HOXB4, HOXC4,
HOXC5, HOXC6, HPCAL1, HPD, HPS1, HPS3, HPS5, HR, HRCT1, HRH1, HS3ST3B1, HSBP1L1, HSD17B11, HSD17B4, HSD17B7, HSD3B7, HSDL2, HSP90AB1, HSPA1L, HSPA4L, HSPA8, HSPA9, HSPB3, HSPE1, HSPE1-MOB4,
HSPH1, HTR3B, HUS1, HYCC1, IARS1, IBA57, ID1, IDH3B, IDS, IER2, IER3, IER3IP1, IER5, IFI16, IFI27, IFIT1, IFITM1, IFITM2, IFITM3, IFRD1, IFRD2, IFT122, IFT140, IFT38, IFT43,
IFT56, IFT57, IGHMBP2, IK, IKZF5, IL10RB, IL12A, IL12B, IL17RB, IL17RC, IL1R2, IL1RAP, IL20RB, IL24, IL31RA, IL6ST, IL7, IL7R, IMMT, IMP3, IMP4, IMPA2, INAFM1, ING4, INKA2,
INO80C, INSIG1, INSL4, INSYN2B, INTS12, INTS2, INTS4, INTS5, INTS6, INTS8, INTS9, INTU, INVS, IP6K1, IP6K2, IPCEF1, IPO4, IPO8, IPPK, IQCB1, IQCE, IQCH, IQGAP3, IRAG1-AS1, IRAK1BP1,
IRAK2, IRAK4, IRF2BP1, IRF3, IRF6, IRF9, ISG15, ISG20, ISY1, ISY1-RAB43, ITGA10, ITGB1BP1, ITGB2, ITGB3BP, ITGB6, ITIH4, ITLN1, ITPR1, ITPR2, ITSN2, JADE2, JAK2, JMJD4, JMJD8, JPH2,
JPT1, JPX, JRK, JRKL, KANSL3, KATNIP, KBTBD11, KBTBD3, KBTBD6, KCNE1, KCNN4, KCTD11, KCTD16, KCTD2, KCTD5, KCTD9, KDELR1, KDM1A, KDM1B, KDM3A, KDM4D, KDM5B, KDM5C, KEAP1, KGD4,
KHDC1, KHNYN, KIAA0753, KIAA1143, KIAA1191, KIAA1586, KIF11, KIF15, KIF18A, KIF20B, KIF23, KIFAP3, KIFBP, KLC4, KLF10, KLHDC4, KLHL12, KLHL20, KLHL28, KLHL4, KLHL7, KLRC2, KPNA3, KPNA6, KPNB1,
KRABD5, KRR1, KRT15, KRT16, KRT18, KRT23, KRT40, KRT42P, KRT6A, KRT8, KRTCAP2, KSR1, KXD1, KYAT1, KYAT3, KYNU, LAMB2, LAMP1, LAMP2, LAMTOR5, LAPTM4A, LARP4, LARS1, LATS1, LBH,
LCA5, LCE2A, LCMT2, LCORL, LDHA, LDLR, LEMD2, LEO1, LETM1, LETMD1, LGALS1, LGALS3BP, LGALSL, LGR4, LHFPL5, LHX2, LIAS, LIF, LIMCH1, LIMK2, LIN37, LIN52, LINC00114, LINC00235, LINC00339,
LINC00460, LINC00471, LINC00473, LINC00479, LINC00486, LINC00520, LINC01061, LINC01530, LINS1, LIPT1, LITAF, LITATS1, LIX1L, LLPH, LMBR1L, LMBRD1, LMBRD2, LMNB1, LMO4, LNPEP, LNX2, LOH12CR2, LONP2, LONRF1, LOXL2,
LPAR5, LPCAT3, LPXN, LRATD2, LRCH3, LRRC23, LRRC27, LRRC40, LRRC47, LRRC49, LRRC59, LRRC8B, LRRC8E, LRRCC1, LRRFIP2, LRSAM1, LRWD1, LSG1, LSM3, LSM5, LSM6, LSM7, LTB4R2, LTV1, LUC7L,
LUC7L2, LUZP6, LY96, LYAR, LYPD3, LYPD6, LYPLA1, LYPLA2, LYPLAL1, LYRM7, LYSMD1, LYSMD3, LZTFL1, M6PR, MAB21L3, MACROD1, MAD2L1BP, MAEA, MAFB, MAFF, MAGEF1, MAGOH, MAGOHB, MAGT1, MAK16,
MALL, MAN1A1, MAN1B1, MAN2C1, MANBAL, MANSC1, MAP3K11, MAP3K5, MAP3K6, MAP3K8, MAP4K5, MAP9, MAPDA, MAPK14, MAPK7, MAPKAP1, MAPKAPK3, MAPT, MARCHF3, MARCHF5, MARCHF6, MARCHF7, MARCO, MARF1, MARS1,
MARVELD2, MAT2A, MAT2B, MATCAP1, MAX, MBD2, MBD5, MBIP, MBLAC2, MBNL1-AS1, MBOAT1, MBOAT7, MC1R, MCAT, MCCC1, MCFD2, MCM2, MCM3, MCM5, MCM8, MCPH1, MCRIP2, MCTS1, MDH1B, MDH2,
MDM4, ME1, MECR, MED1, MED10, MED11, MED15, MED17, MED18, MED20, MED22, MED23, MED27, MED29, MED30, MED31, MED4, MED7, MED8, MEFV, MEPCE, MESD, MEST, MET, METAP2,
METTL14, METTL15, METTL16, METTL17, METTL18, METTL25B, METTL2A, METTL2B, METTL3, METTL4, METTL6, METTL9, MFAP1, MFHAS1, MFN1, MFSD1, MFSD11, MGST3, MIA2, MICAL3, MICU1, MIF, MIGA1, MIIP, MINDY1,
MINDY2, MINDY3, MIPEP, MIR125B1, MIR141, MIR1538, MIR1539, MIR155, MIR181A2HG, MIR205HG, MIR2117, MIR214, MIR2277, MIR23B, MIR3115, MIR3193, MIR3197, MIR3199-1, MIR3199-2, MIR320A, MIR330, MIR3610, MIR3655, MIR367, MIR3682,
MIR3684, MIR3928, MIR3935, MIR3939, MIR423, MIR4256, MIR4276, MIR4279, MIR4442, MIR4453HG, MIR4470, MIR4500HG, MIR4515, MIR4521, MIR4522, MIR4540, MIR4645, MIR4707, MIR4710, MIR4734, MIR4738, MIR484, MIR548Z, MIR575, MIR632,
MIR636, MIR644A, MIR875, MIRLET7A2, MIRLET7BHG, MIS18BP1, MLF1, MLH1, MMAB, MMACHC, MMGT1, MMP1, MMP19, MMP7, MMS19, MMUT, MNAT1, MND1, MOB3C, MOCOS, MON1B, MON2, MORC2, MOSPD3, MPDU1,
MPV17, MPZL3, MRE11, MRFAP1L1, MRPL1, MRPL12, MRPL15, MRPL16, MRPL17, MRPL2, MRPL21, MRPL22, MRPL3, MRPL32, MRPL34, MRPL35, MRPL36, MRPL37, MRPL38, MRPL39, MRPL44, MRPL45, MRPL46, MRPL47, MRPL49,
MRPL50, MRPL52, MRPL54, MRPL55, MRPL9, MRPS10, MRPS11, MRPS15, MRPS16, MRPS17, MRPS18A, MRPS18C, MRPS26, MRPS27, MRPS28, MRPS31, MRPS33, MRRF, MSH6, MSLN, MSLNL, MSMO1, MSRA, MSRB1, MST1L,
MT1E, MTCH2, MTERF4, MTF2, MTFP1, MTG2, MTHFD1, MTHFD1L, MTHFD2, MTHFR, MTIF2, MTIF3, MTPN, MTRR, MTTP, MTX1, MUL1, MUS81, MVK, MX1, MXI1, MYC, MYD88, MYH7B, MYL6B,
MYLIP, MYO19, MYO1E, MYO5C, MYOF, MYOZ2, MYPN, N4BP2L2, N4BP3, NAA16, NAA20, NAA30, NAA38, NABP2, NADK2, NAF1, NAGA, NANP, NAP1L1, NARF, NARS1, NAT10, NAXD, NBAS, NBEAL2,
NBL1, NBN, NBPF1, NBR2, NCAPD2, NCAPG, NCAPG2, NCAPH2, NCEH1, NCOA4, NCOA5, NCSTN, NDC1, NDE1, NDFIP1, NDST2, NDUFA1, NDUFA12, NDUFA2, NDUFA3, NDUFA5, NDUFA7, NDUFAF1, NDUFAF4, NDUFB4,
NDUFB6, NDUFB7, NDUFB9, NDUFC1, NDUFS1, NDUFS4, NDUFS7, NDUFS8, NECAP1, NEDD4, NEIL2, NEK11, NEK5, NEK7, NEMP2, NET1, NEURL2, NF1, NFAT5, NFATC4, NFE2L1, NFKBIB, NFKBIE, NFU1, NFX1,
NFXL1, NFYB, NFYC, NGDN, NGLY1, NGRN, NHP2, NICN1, NIF3L1, NIPA1, NIPAL3, NKAP, NKAPP1, NKIRAS1, NKIRAS2, NKTR, NLE1, NLGN1, NMD3, NME1, NME1-NME2, NME6, NME9, NMI, NMNAT1,
NMT1, NOB1, NOL10, NOL12, NOL3, NOL6, NOL7, NOL9, NOLC1, NOP10, NOP14, NOP16, NOP53, NOP56, NOP58, NOS3, NOSIP, NOTCH2NLA, NPHP1, NPL, NPLOC4, NPM1, NPRL2, NPVF, NPY1R,
NR1H2, NR4A3, NRAD1, NRBF2, NRBP1, NRDC, NRG4, NRP1, NRSN2, NSG2, NSL1, NSRP1, NSUN3, NSUN5, NTMT1, NTPCR, NUBP1, NUBPL, NUCB1, NUCLEOLIN, NUDCD1, NUDT13, NUDT15, NUDT16, NUDT2,
NUDT22, NUDT6, NUDT9, NUF2, NUFIP1, NUMB, NUP107, NUP133, NUP205, NUP210L, NUP214, NUP35, NUP42, NUP43, NUP50, NUP54, NUP58, NUP62CL, NUPR1, NXF1, NXT1, OAF, OAS1, OAS3, OAZ1,
OBI1, OCIAD1, ODF2, OFD1, OGDH, OGFOD1, OGT, OLAH, OLR1, OMA1, OPA1, OPHN1, OPLAH, OR13C4, OR2T1, OR51B6, OR51E2, OR52E4, OR5A1, OR6K6, OR9G1, OR9G9, OR9K2, ORC2, ORC3,
ORC5, ORMDL1, ORMDL2, OS9, OSBP, OSCAR, OSCP1, OSGEP, OSGIN2, OSMR, OSTC, OTUD3, OTUD5, OVCA2, OXA1L, OXR1, P3H1, P4HTM, PA2G4, PAAF1, PABIR2, PABPC1, PACRGL, PAFAH2, PAICS,
PALB2, PAM, PAN2, PARD6A, PARL, PARN, PARP11, PARP14, PARS2, PAXBP1-AS1, PBLD, PBX4, PBXIP1, PCCA, PCDH7, PCDHA12, PCDHB2, PCDHGA12, PCED1A, PCGEM1, PCGF3, PCID2, PCNA, PCNP, PCTP,
PDCD10, PDCD11, PDCD1LG2, PDCD6IP, PDCL, PDCL3, PDE4DIP, PDE7B, PDIA4, PDIA5, PDK1, PDLIM7, PDRG1, PDSS2, PDZD7, PEMT, PEPD, PER1, PERP, PES1, PET117, PEX11B, PEX12, PEX16, PEX3,
PEX5, PFDN4, PFDN5, PGAP3, PGBD4, PGD, PGS1, PHACTR4, PHAX, PHB1, PHB2, PHETA1, PHF13, PHIP, PHRF1, PHYH, PHYHD1, PHYKPL, PICK1, PIF1, PIGG, PIGL, PIGM, PIGN, PIGT,
PIGX, PIGY, PIH1D1, PIH1D2, PIK3C2G, PIK3IP1, PIK3R3, PIK3R4, PILRB, PIN4, PIP4K2B, PIP4K2C, PIP5K1A, PKIB, PKM, PLA2G4A, PLAA, PLAAT3, PLAAT4, PLAC8, PLAT, PLAUR, PLCXD2, PLEKHA3, PLEKHA4,
PLEKHA8, PLEKHB2, PLEKHJ1, PLPP5, PLPP6, PLRG1, PLSCR1, PLSCR4, PM20D1, PMAIP1, PMEL, PMFBP1, PML, PMM2, PMS2P3, PNISR, PNKD, PNKP, PNLIPRP3, PNP, PNPLA4, PNRC1, POC1B, POC1B-GALNT4, POC5,
PODNL1, POFUT1, POFUT3, POGLUT2, POGZ, POLA2, POLD1, POLD3, POLD4, POLDIP2, POLDIP3, POLE3, POLI, POLK, POLQ, POLR1E, POLR1F, POLR1G, POLR1H, POLR2B, POLR2F, POLR2I, POLR2K, POLR2M, POLR3B,
POLR3D, POLR3G, POM121, POMT1, POP4, POP7, POR, POT1, POU2F1, PPA2, PPCDC, PPCS, PPFIBP1, PPFIBP2, PPHLN1, PPIA, PPIC, PPIE, PPIH, PPIL1, PPIL2, PPM1B, PPM1F, PPM1K, PPME1,
PPOX, PPP1R13L, PPP1R15A, PPP1R35, PPP1R3D, PPP1R7, PPP1R8, PPP2CA, PPP2CB, PPP2R1A, PPP3CB, PPP3R1, PPP4R2, PPP4R3B, PPP6C, PRAF2, PRDM1, PRDM10, PRDM4, PRDX6, PRECSIT, PREPL, PRIM1, PRIM2, PRKAB1,
PRKAB2, PRKAG1, PRKCSH, PRKN, PRKRA, PRLR, PRMT1, PRMT3, PRMT6, PRMT7, PRNP, PROCR, PROSER1, PRP4K, PRPF18, PRPF19, PRPF38A, PRPF39, PRPF8, PRPSAP1, PRR15, PRRC2C, PRRG1, PRRG2, PSAPL1,
PSAT1, PSEN1, PSMA3, PSMA6, PSMB1, PSMB3, PSMB4, PSMC4, PSMC6, PSMD10, PSMD12, PSMD13, PSMD3, PSMD8, PSMD9, PSMG4, PSPC1, PSPH, PTAFR, PTCD2, PTCH1, PTDSS2, PTGER4, PTGES, PTGS2,
PTK2B, PTP4A1, PTPN11, PTPN22, PTPN23, PTPRG, PTRH2, PTRHD1, PTS, PTX3, PUF60, PUS10, PUS3, PWP2, PWWP3B, PYCR2, PYGL, PYROXD2, QPCTL, QRICH1, QTRT2, R3HDM1, R3HDM4, RAB11A, RAB1A,
RAB27B, RAB29, RAB30, RAB33B, RAB39B, RAB3D, RAB5A, RAB5C, RAB8A, RABEP2, RABGEF1, RABGGTA, RABIF, RABL3, RAC1, RAD1, RAD21, RAD50, RAD51C, RAD51D, RAD54B, RAD54L, RAD9B, RAET1L, RAF1,
RALB, RALBP1, RANBP10, RANBP2, RANBP3, RANBP6, RAP1B, RARS1, RARS2, RASA1, RASSF9, RB1CC1, RBAK, RBBP4, RBBP6, RBL1, RBL2, RBM11, RBM12, RBM15, RBM19, RBM22, RBM23, RBM28, RBM3,
RBM33, RBM34, RBM39, RBM4, RBM41, RBM43, RBM48, RBM4B, RBM5, RBMX, RBMXL1, RBPJ, RCC1, RCC1L, RCE1, RCHY1, RDH11, RDH14, RECQL, RECQL5, REG4, REL, RELA, RELT, RER1,
RETREG3, RETSAT, REV3L, REXO2, REXO4, RFC2, RFC3, RFC5, RFWD3, RFX3, RFX5, RFXANK, RFXAP, RGL2, RGS12, RGS2, RGS20, RGS5, RHBDD2, RHBDD3, RHOB, RHOC, RHOV, RIBC2, RIF1,
RILPL2, RIN3, RINT1, RIOK1, RIOK3, RIPK2, RLBP1, RLIM, RMDN1, RMND1, RMRP, RNASE7, RNASEH1, RNASEH1-DT, RNASEH2A, RNASEK, RND3, RNF10, RNF111, RNF113A, RNF122, RNF125, RNF13, RNF141, RNF144B,
RNF166, RNF168, RNF169, RNF185, RNF19A, RNF20, RNF24, RNF31, RNF39, RNF43, RNFT2, RNPC3, RNU11, RO60, ROCK1P1, ROS1, RP2, RPA2, RPA3, RPAP1, RPAP2, RPF1, RPGR, RPGRIP1L, RPL10,
RPL10A, RPL11, RPL12, RPL13, RPL13A, RPL13AP5, RPL14, RPL17, RPL21, RPL21P28, RPL22L1, RPL23, RPL23A, RPL26, RPL26L1, RPL27, RPL29, RPL34, RPL36, RPL36A, RPL36A-HNRNPH2, RPL37, RPL38, RPL4, RPL41,
RPL5, RPL6, RPL7A, RPL9, RPLP0, RPN1, RPN2, RPP14, RPP38, RPRD1A, RPRD1B, RPRD2, RPS10, RPS10-NUDT3, RPS12, RPS13, RPS15, RPS15A, RPS16, RPS19, RPS2, RPS20, RPS25, RPS26, RPS27,
RPS27L, RPS28, RPS29, RPS4X, RPS5, RPS6, RPS6KA5, RPS6KB2, RPS6KC1, RPS7, RPS8, RPTOR, RRAGA, RRAGB, RRM1, RRM2B, RRN3, RRP12, RRP15, RRP36, RRP8, RRP9, RRS1, RSAD2, RSBN1,
RSL1D1, RSL24D1, RSRC1, RSRC2, RTBDN, RTCA, RTL8A, RTL8B, RTL8C, RTN1, RTN4, RUNDC1, RUNX1, RUNX2, RWDD2A, RWDD2B, RXYLT1, S100A11, S100A12, S100A2, S100P, S1PR5, SAA2, SAA2-SAA4, SACK1D,
SACK1G, SAFB, SAFB2, SAMD12-AS1, SAMD13, SAMD9, SAMM50, SAMSN1, SAP18, SAP30BP, SAP30L-AS1, SAR1A, SAR1B, SART1, SART3, SASH1, SAT1, SAT2, SAV1, SAXO6, SAYSD1, SBDSP1, SC5D, SCAMP3, SCARNA18,
SCD, SCEL, SCFD1, SCFD2, SCLT1, SCLY, SCNM1, SCRN2, SCRN3, SDAD1, SDCBP2, SDF4, SDHAF2, SDHD, SDR16C5, SDR39U1, SDSL, SEC11A, SEC13, SEC14L1, SEC22B, SEC23B, SEC23IP, SEC31A, SEC63,
SECISBP2L, SELENOK, SELENOP, SEMA3C, SEMA6A, SEMA6B, SENP7, SENP8, SEPSECS, SEPTIN10, SEPTIN7, SEPTIN7P2, SERINC1, SERP1, SERPINA3, SERPINB3, SERPINB4, SERPINB8, SERPINI1, SETD4, SETDB1, SETDB2, SF3A3, SF3B3, SF3B4,
SF3B5, SFPQ, SFXN3, SGMS2, SGO2, SH2B1, SH2D2A, SH3BGRL, SH3D19, SH3GL1, SH3RF2, SHF, SHISA5, SHMT2, SHROOM3, SIAH2, SIKE1, SIN3A, SINHCAF, SIPA1L1, SIPA1L3, SIRT2, SIRT4, SIRT6, SIX2,
SIX5, SKA1, SKAP2, SKIC3, SKIL, SKINT1L, SKP1, SKP2, SLAMF7, SLAMF9, SLC10A7, SLC11A2, SLC12A2-DT, SLC12A4, SLC14A2, SLC16A2, SLC17A3, SLC19A2, SLC1A5, SLC20A1, SLC25A1, SLC25A11, SLC25A12, SLC25A16, SLC25A30,
SLC25A37, SLC25A39, SLC25A43, SLC25A44, SLC25A46, SLC25A51, SLC26A2, SLC26A6, SLC27A4, SLC30A5, SLC30A6, SLC31A1, SLC35A3, SLC35A4, SLC35B4, SLC37A3, SLC37A4, SLC38A10, SLC38A12, SLC38A9, SLC39A1, SLC39A13, SLC39A2, SLC39A6, SLC39A9,
SLC3A2, SLC43A3, SLC45A4, SLC4A2, SLC61A1, SLC66A2, SLC6A14, SLC6A17, SLC6A6, SLC6A9, SLC71A1, SLC7A11, SLC7A6OS, SLC9A8, SLC9A9, SLC9B1, SLC9D1, SLCO4A1, SLFN12, SLIT2-IT1, SLITRK6, SLU7, SMAD3, SMAD4, SMAP1,
SMARCA2, SMARCA5, SMARCAD1, SMARCAL1, SMARCC1, SMARCD2, SMC1A, SMC1B, SMC2, SMCR8, SMG8, SMOC1, SMPDL3B, SMU1, SMUG1, SMYD2, SNAI2, SNAP23, SNAP29, SNAPC2, SNAPC3, SNAPC5, SNAPIN, SNCA, SNHG1,
SNHG11, SNHG12, SNHG14, SNHG20, SNHG3, SNHG6, SNHG7, SNHG8, SNIP1, SNORA63, SNORA8, SNORD11, SNORD114-14, SNORD114-15, SNORD114-16, SNORD114-21, SNORD114-29, SNORD114-31, SNORD121A, SNORD12B, SNORD15B, SNORD18A, SNORD43, SNORD49B, SNORD50B,
SNORD58B, SNORD65, SNORD70, SNORD75, SNORD76, SNRNP200, SNRNP70, SNRPA1, SNRPB, SNRPB2, SNRPD1, SNRPD3, SNRPE, SNRPG, SNTB2, SNU13, SNX1, SNX14, SNX15, SNX17, SNX3, SNX5, SOAT1, SOCS2, SOCS4,
SOX2, SOX9, SP100, SP110, SP2, SP4, SPA17, SPATA17, SPATA24, SPC25, SPCS2, SPDL1, SPECC1L, SPEF1, SPG11, SPG21, SPHK2, SPIN2B, SPIN3, SPINK6, SPNS1, SPPL2B, SPRY1, SPRY2, SPRY4,
SPRYD7, SPSB2, SPTLC2, SPTY2D1, SRBD1, SREK1IP1, SRF, SRGAP3, SRGN, SRP19, SRP54, SRP9, SRPRA, SRPX2, SRRT, SRSF11, SRSF2, SRSF4, SRSF5, SRSF7, SS18, SS18L2, SSBP4, SSNA1, SSR1,
SSR2, ST3GAL1, ST7-AS1, STAG1, STAG3L4, STAM2, STAMBP, STARD10, STARD13, STAT1, STAT2, STEAP2, STEAP4, STK11IP, STK17B, STK38, STK4, STN1, STOML1, STOML2, STRADA, STRAP, STX12, STX18-AS1, STX3,
STX5, STX8, STXBP4, STYK1, STYXL1, SUCLA2, SULF2, SULT1B1, SUMO1, SUOX, SUPT16H, SUPT20H, SUPT6H, SWI5, SWT1, SYAP1, SYCE2, SYMPK, SYNCRIP, SYNJ1, SYNJ2BP, SYNJ2BP-COX16, SYS1, SYS1-DBNDD2, SYT8,
TAAR3P, TACO1, TACSTD2, TADA1, TAF10, TAF11, TAF12, TAF13, TAF1C, TAF1D, TAF6L, TAGLN2, TAMM41, TARBP2, TARDBP, TATDN1, TATDN3, TBC1D12, TBC1D13, TBC1D15, TBC1D17, TBC1D19, TBC1D2, TBC1D22A, TBC1D23,
TBC1D31, TBC1D8B, TBCD, TBCE, TBL2, TBL3, TCAF1, TCEA1, TCEAL8, TCEANC, TCF12, TCF7L2, TCHP, TCIRG1, TCN1, TCN2, TCOF1, TCP1, TCTA, TDG, TDO2, TEAD1, TEF, TENT5A, TEP1,
TERF2, TESMIN, TEX10, TEX19, TFAP2A, TFAP4, TFB2M, TFPT, TFRC, TGDS, TGFBR2, THADA, THAP1, THAP5, THAP6, THAP7, THAP7-AS1, THNSL2, THOC2, THOC6, THSD1P1, TIAL1, TICAM1, TIGD4, TIGD6,
TIMM10, TIMM10B, TIMM17A, TIMM17B, TIMM21, TIMM44, TIMM8B, TIMMDC1, TIMP1, TIPARP, TIPIN, TIPRL, TJAP1, TKFC, TLCD2, TLN1, TLNRD1, TLR4, TLR6, TLR9, TM2D1, TM4SF1, TM7SF3, TM9SF1, TM9SF4,
TMBIM1, TMBIM4, TMBIM6, TMCC2, TMCO1, TMED4, TMED7, TMED7-TICAM2, TMEM101, TMEM102, TMEM106C, TMEM107, TMEM127, TMEM132A, TMEM140, TMEM14B, TMEM14C, TMEM154, TMEM156, TMEM167A, TMEM167B, TMEM168, TMEM175, TMEM18, TMEM182,
TMEM185B, TMEM198, TMEM208, TMEM209, TMEM222, TMEM234, TMEM33, TMEM41A, TMEM43, TMEM51, TMEM65, TMEM71, TMEM79, TMEM9, TMEM91, TMEM94, TMF1, TMOD1, TMPO, TMSB10, TMT1A, TMT1B, TMTC3, TMX1, TMX2,
TMX2-CTNND1, TNFAIP1, TNFAIP6, TNFRSF10A, TNFRSF10B, TNFRSF10D, TNFRSF1A, TNFRSF21, TNFSF13B, TNFSF18, TNFSF9, TNIP2, TNP1, TNPO1, TNPO3, TNS1, TNS4, TOMM20, TOMM22, TOMM5, TOMM7, TOPBP1, TOPORS, TOR1A, TOR1AIP2,
TP53, TP53RK, TPD52L1, TPD52L2, TPH2, TPI1P2, TPK1, TPP1, TPRA1, TPRKB, TPX2, TRA2B, TRAF6, TRAIP, TRAK1, TRAPPC1, TRAPPC12, TRAPPC2, TRAPPC4, TRDMT1, TREM1, TREX1, TRIAP1, TRIB1, TRIM11,
TRIM15, TRIM21, TRIM25, TRIM3, TRIM37, TRIM5, TRIM59, TRIP4, TRMT10A, TRMT13, TRMT1L, TRMT6, TRMT61B, TRPC4AP, TRPS1, TRPT1, TRPV3, TRUB1, TSC1, TSC22D4, TSEN15, TSEN2, TSFM, TSG101, TSHZ1,
TSHZ2, TSLP, TSPAN6, TTC1, TTC23, TTC27, TTC31, TTC32, TTC33, TTC38, TTC39B, TTC39C, TTC5, TTC8, TTF1, TTI1, TTK, TTLL4, TUBAL3, TUBB3, TUBE1, TUBGCP3, TUFM, TUFT1, TUSC1,
TUT1, TUT7, TXNDC17, TXNDC9, TXNIP, TYMP, TYRP1, TYW2, TYW3, U2SURP, UAP1, UBA1, UBA6-DT, UBALD1, UBAP1, UBASH3B, UBB, UBE2B, UBE2D1, UBE2D2, UBE2D3, UBE2F, UBE2F-SCLY, UBE2H, UBE2I,
UBE2J1, UBE2L3, UBE2L6, UBE2S, UBE2V1, UBE2W, UBFD1, UBL5, UBL7, UBOX5, UBQLN1, UBR2, UBR7, UBTF, UBXN4, UBXN8, UEVLD, UFD1, UFL1, UFM1, UGGT1, UGT1A6, UHRF2, UIMC1, ULBP3,
ULK4, UMPS, UNC13B, UNC45A, UNC50, UPF2, UPF3B, UPP1, UQCC1, UQCRB, UQCRH, URB1, UROD, USE1, USP12, USP15, USP16, USP2, USP21, USP24, USP3, USP30, USP33, USP36, USP38,
USP39, USP4, USP45, UTP25, UTP3, UTP6, UXT, VAMP8, VAPB, VASP, VDAC1, VDAC2, VEZT, VKORC1, VMA12, VMP1, VNN1, VPS11, VPS16, VPS18, VPS25, VPS33A, VPS33B, VPS37B, VPS37C,
VPS45, VPS4B, VPS50, VPS72, VRK2, VRK3, VSNL1, VTI1A, VTRNA1-1, VTRNA1-2, VTRNA1-3, VWA5A, WARS2, WASHC3, WASL, WBP11, WBP2, WBP4, WDHD1, WDPCP, WDR12, WDR18, WDR19, WDR24, WDR27,
WDR3, WDR31, WDR36, WDR4, WDR45, WDR53, WDR55, WDR70, WDR81, WDR90, WEE1, WFDC21P, WRAP53, WRNIP1, WWOX, XCR1, XPC, XPNPEP3, XPO1, XPOT, XRCC1, XRCC3, XRCC4, XRCC5, XYLB,
YAE1, YAP1, YBEY, YIPF1, YIPF2, YIPF4, YIPF5, YJU2, YJU2B, YLPM1, YME1L1, YPEL5, YTHDF2, YWHAE, YWHAG, YWHAZ, ZBED11, ZBED2, ZBED5, ZBED6, ZBED8L, ZBP1, ZBTB11, ZBTB14, ZBTB17,
ZBTB26, ZBTB3, ZBTB33, ZBTB40, ZBTB43, ZBTB49, ZBTB6, ZBTB8A, ZC2HC1C, ZC3H10, ZC3H12A, ZC3H13, ZC3H18, ZC3H6, ZC3H7B, ZC3HAV1, ZC3HC1, ZCCHC3, ZCCHC4, ZCCHC7, ZCCHC8, ZCRB1, ZDHHC4, ZFAND3, ZFAND4,
ZFAND5, ZFAND6, ZFYVE26, ZFYVE27, ZHX2, ZKSCAN1, ZKSCAN4, ZKSCAN5, ZMAT2, ZMPSTE24, ZMYM1, ZMYM6, ZMYND8, ZNF101, ZNF107, ZNF112, ZNF136, ZNF138, ZNF14, ZNF141, ZNF146, ZNF148, ZNF155, ZNF160, ZNF169,
ZNF174, ZNF175, ZNF180, ZNF184, ZNF195, ZNF197, ZNF2, ZNF202, ZNF205, ZNF207, ZNF217, ZNF219, ZNF224, ZNF230, ZNF234, ZNF235, ZNF24, ZNF248, ZNF25, ZNF251, ZNF254, ZNF263, ZNF264, ZNF266, ZNF267,
ZNF273, ZNF277, ZNF280C, ZNF280D, ZNF282, ZNF283, ZNF284, ZNF285, ZNF286A, ZNF292, ZNF3, ZNF302, ZNF322, ZNF324, ZNF329, ZNF331, ZNF335, ZNF343, ZNF346, ZNF35, ZNF350, ZNF354A, ZNF37A, ZNF37BP, ZNF384,
ZNF397, ZNF408, ZNF410, ZNF419, ZNF426, ZNF429, ZNF430, ZNF431, ZNF44, ZNF443, ZNF449, ZNF45, ZNF451, ZNF461, ZNF474, ZNF48, ZNF484, ZNF490, ZNF493, ZNF497, ZNF507, ZNF512, ZNF527, ZNF528, ZNF543,
ZNF546, ZNF548, ZNF549, ZNF552, ZNF562, ZNF564, ZNF565, ZNF566, ZNF569, ZNF574, ZNF575, ZNF576, ZNF581, ZNF585A, ZNF586, ZNF589, ZNF593, ZNF599, ZNF611, ZNF614, ZNF616, ZNF619, ZNF621, ZNF622, ZNF628,
ZNF641, ZNF644, ZNF652, ZNF668, ZNF669, ZNF670, ZNF670-ZNF695, ZNF675, ZNF678, ZNF680, ZNF684, ZNF689, ZNF691, ZNF695, ZNF696, ZNF700, ZNF704, ZNF724, ZNF738, ZNF76, ZNF766, ZNF77, ZNF770, ZNF773, ZNF774,
ZNF775, ZNF785, ZNF79, ZNF792, ZNF799, ZNF800, ZNF81, ZNF823, ZNF83, ZNF837, ZNF841, ZNF846, ZNF862, ZNF876P, ZNF91, ZNF92, ZNHIT2, ZNHIT3, ZNHIT6, ZNRF2P1, ZNRF2P2, ZRSR2, ZSCAN21, ZSCAN23, ZSCAN26,
ZSCAN30, ZSCAN31, ZSCAN9, ZSWIM3, ZW10, ZXDB
